# Vaccinia virus Ankara dUTPase

Organism: Homo sapiens
Source: Enrichr library Virus-Host PPI P-HIPSTer 2020
Set type: human proteins that interact, or are predicted to interact, with a virus or viral protein
Resource: http://phipster.org/

Genes (19):
- CDK2 (cyclin dependent kinase 2)
- CSNK2A1 (casein kinase 2 alpha 1)
- DUT (deoxyuridine triphosphatase)
- EP300 (EP300 lysine acetyltransferase)
- ERVK-9 (endogenous retrovirus group K member 9)
- FN1 (fibronectin 1)
- GRB2 (growth factor receptor bound protein 2)
- ITGA4 (integrin subunit alpha 4)
- SFN (stratifin)
- SQSTM1 (sequestosome 1)
- SRC (SRC proto-oncogene, non-receptor tyrosine kinase)
- STAT1 (signal transducer and activator of transcription 1)
- VHL (von Hippel-Lindau tumor suppressor)
- YWHAB (tyrosine 3-monooxygenase/tryptophan 5-monooxygenase activation protein beta)
- YWHAE (tyrosine 3-monooxygenase/tryptophan 5-monooxygenase activation protein epsilon)
- YWHAG (tyrosine 3-monooxygenase/tryptophan 5-monooxygenase activation protein gamma)
- YWHAH (tyrosine 3-monooxygenase/tryptophan 5-monooxygenase activation protein eta)
- YWHAQ (tyrosine 3-monooxygenase/tryptophan 5-monooxygenase activation protein theta)
- YWHAZ (tyrosine 3-monooxygenase/tryptophan 5-monooxygenase activation protein zeta)
